microRNA set: positive regulation of nucleocytoplasmic transport
Species: Homo sapiens
Database: miEAA, miRPathDB GO Biological process mature

microRNAs (22):
- hsa-miR-106a-5p
- hsa-miR-126-3p
- hsa-miR-143-3p
- hsa-miR-155-5p
- hsa-miR-15a-5p
- hsa-miR-15b-5p
- hsa-miR-16-5p
- hsa-miR-193b-3p
- hsa-miR-199a-5p
- hsa-miR-200a-3p
- hsa-miR-200c-5p
- hsa-miR-221-3p
- hsa-miR-223-3p
- hsa-miR-26a-1-3p
- hsa-miR-27a-3p
- hsa-miR-29b-3p
- hsa-miR-324-5p
- hsa-miR-484
- hsa-miR-550a-3p
- hsa-miR-668-3p
- hsa-miR-744-5p
- hsa-miR-877-3p
